Organism: Homo sapiens
Source: DisGeNET, all sources
Class: Disease or Syndrome

Score 0.1 to 0.3 (3):
MCM6 GLB1 LCT

Score below 0.1, mostly text-mined (12):
- POU2F1 (POU class 2 homeobox 1)
- SLC22A1 (solute carrier family 22 member 1)
- NUSAP1 (nucleolar and spindle associated protein 1)
- LNPK (lunapark, ER junction formation factor)
- CFTR (CF transmembrane conductance regulator)
- CCN2 (cellular communication network factor 2)
- HFE (homeostatic iron regulator)
- LSAMP (limbic system associated membrane protein)
- OXT (oxytocin/neurophysin I prepropeptide)
- APOL1 (apolipoprotein L1)
- LAMP3 (lysosome associated membrane protein 3)
- SBK1 (SH3 domain binding kinase 1)

Disease: LACTASE PERSISTENCE
UMLS: C1857231
